Disease: congenital myasthenic syndrome 3A
Species: Mus musculus
Database: Rat Genome Database disease ontology annotations
Description: A congenital myasthenic syndrome characterized by autosomal dominant inheritance of postsynaptic neuromuscular junction defects resulting in prolonged synaptic currents and early-onset progressive muscle weakness that has material basis in heterozygous mutation in the CHRND gene on chromosome 2q37.
Identifier: DOID:0110666
Synonyms: CMS3A; congenital myasthenic syndrome 3A, slow-channel
Parent terms: is a autosomal dominant disease; is a congenital myasthenic syndrome
Evidence codes: IAGP association of genotype and phenotype; ISO sequence orthology

Genes annotated directly (1):
- Chrnd (cholinergic receptor, nicotinic, delta polypeptide): IAGP from MouseDO; ISO from OMIM; ISO from ClinVar PMID:11782989
